GO0009267 cellular response to starvation
Homo sapiens, miEAA, miRWalk GO mature

microRNAs (59):
- hsa-miR-10a-5p
- hsa-miR-378a-3p
- hsa-miR-185-5p
- hsa-miR-331-3p
- hsa-miR-7-5p
- hsa-miR-153-3p
- hsa-miR-93-5p
- hsa-miR-223-3p
- hsa-miR-96-5p
- hsa-miR-449a
- hsa-miR-103a-3p
- hsa-miR-183-5p
- hsa-miR-335-5p
- hsa-miR-217-5p
- hsa-miR-302c-3p
- hsa-miR-22-3p
- hsa-miR-138-5p
- hsa-miR-92a-3p
- hsa-miR-128-3p
- hsa-miR-182-5p
- hsa-miR-130a-3p
- hsa-miR-34a-5p
- hsa-miR-449b-5p
- hsa-miR-25-3p
- hsa-miR-34c-5p
- hsa-miR-215-5p
- hsa-let-7c-5p
- hsa-miR-196a-5p
- hsa-miR-216a-5p
- hsa-miR-21-5p
- hsa-miR-27a-3p
- hsa-miR-744-5p
- hsa-miR-192-5p
- hsa-miR-155-5p
- hsa-miR-34b-5p
- hsa-miR-1-3p
- hsa-miR-129-5p
- hsa-miR-181c-5p
- hsa-miR-186-5p
- hsa-miR-9-5p
- hsa-miR-132-3p
- hsa-miR-26b-5p
- hsa-miR-193b-3p
- hsa-miR-100-5p
- hsa-miR-124-3p
- hsa-miR-15a-5p
- hsa-miR-19b-3p
- hsa-let-7e-5p
- hsa-miR-324-5p
- hsa-miR-181b-5p
- hsa-miR-181a-5p
- hsa-miR-106b-3p
- hsa-miR-17-5p
- hsa-miR-20a-5p
- hsa-miR-199a-5p
- hsa-miR-484
- hsa-miR-19a-3p
- hsa-miR-93-3p
- hsa-miR-98-5p
